Organism: Homo sapiens
Source: miEAA, NPInter precursor

microRNAs (1):
hsa-mir-320a

microRNA set: HIST1H2BC
